CENP-A containing chromatin assembly
Rattus norvegicus, Gene Ontology annotations

The formation of chromatin containing the histone H3 variant CENP-A to form centromeric chromatin. This specialised chromatin occurs at centromeric region in point centromeres, and the central core in modular centromeres.

Identifier: GO:0034080
Synonyms: CENP-A containing nucleosome assembly at centromere; centromere-specific histone exchange; centromeric DNA replication-independent nucleosome assembly; DNA replication-independent nucleosome assembly at centromere
Parent terms: is a chromatin organization; part of kinetochore assembly
Aspect: biological process
Evidence codes: IBA biological aspect of ancestor; IEA electronic annotation; ISO sequence orthology

Genes annotated directly (9):
- Cenpa (centromere protein A): involved in, ISO
- Cenpi (centromere protein I): involved in, IEA; IBA
- Cenpn (centromere protein N): involved in, IEA
- Cenpp (centromere protein P): involved in, IEA
- Hjurp (Holliday junction recognition protein): involved in, IBA; ISO
- Itgb3bp (integrin subunit beta 3 binding protein): involved in, IEA
- Mis18a (MIS18 kinetochore protein A): acts upstream of or within, ISO | involved in, IBA
- Nasp (nuclear autoantigenic sperm protein): involved in, IBA
- Oip5 (Opa interacting protein 5): involved in, IBA
